GO term: endosome fission
Species: Rattus norvegicus
Database: Gene Ontology annotations
Description: The process by which early and late endosomes undergo budding and fission reactions that separate regions destined for lysosomal degradation from carriers to be recycled to the plasma membrane.
Identifier: GO:0140285
Parent terms: is a organelle fission
Aspect: biological process
Evidence codes: IBA biological aspect of ancestor; IEA electronic annotation; ISO sequence orthology

Genes annotated directly (4):
- Washc5 (WASH complex subunit 5): involved in, IBA
- Wipi1 (WD repeat domain, phosphoinositide interacting 1): involved in, IEA; ISO
- Coro1c (coronin 1C): involved in, IEA; ISO
- Tmcc1 (transmembrane and coiled-coil domain family 1): involved in, ISO
